Organism: Homo sapiens
Source: Harmonizome dataset Reactome Pathways 2024
Set type: pathway
Association: protein-pathway associations from curated pathways
Measurement: association by literature curation

Genes (34):
- RANBP2 (RAN binding protein 2)
- HMGA1 (high mobility group AT-hook 1)
- NUP54 (nucleoporin 54)
- NUP214 (nucleoporin 214)
- NUP35 (nucleoporin 35)
- NUP107 (nucleoporin 107)
- NUP42 (nucleoporin 42)
- RAE1 (ribonucleic acid export 1)
- BANF1 (barrier to autointegration nuclear assembly factor 1)
- NUP210 (nucleoporin 210)
- TPR (translocated promoter region, nuclear basket protein)
- KPNA1 (karyopherin subunit alpha 1)
- PSIP1 (PC4 and SRSF1 interacting protein 1)
- POM121 (POM121 transmembrane nucleoporin)
- NUP43 (nucleoporin 43)
- NUP98 (nucleoporin 98 and 96 precursor)
- NUP85 (nucleoporin 85)
- NUP160 (nucleoporin 160)
- NUP153 (nucleoporin 153)
- NUP50 (nucleoporin 50)
- SEH1L (SEH1 like nucleoporin)
- NUP133 (nucleoporin 133)
- NUP93 (nucleoporin 93)
- POM121C (POM121 transmembrane nucleoporin C)
- NUP155 (nucleoporin 155)
- NUP37 (nucleoporin 37)
- NDC1 (NDC1 transmembrane nucleoporin)
- AAAS (aladin WD repeat nucleoporin)
- SEC13 (SEC13 homolog, nuclear pore and COPII component)
- NUP58 (nucleoporin 58)
- NUP188 (nucleoporin 188)
- NUP62 (nucleoporin 62)
- NUP205 (nucleoporin 205)
- NUP88 (nucleoporin 88)

Gene list: Vpr-mediated nuclear import of PICs
Link: https://reactome.org/PathwayBrowser/#/R-HSA-180910
